regulation of innate immune response
Bos taurus, Gene Ontology annotations

Any process that modulates the frequency, rate or extent of the innate immune response, the organism's first line of defense against infection.

Identifier: GO:0045088
Parent terms: is a regulation of response to biotic stimulus; is a regulation of defense response; is a regulation of response to external stimulus; is a regulation of immune response
Regulates: regulates innate immune response
Child terms with annotated genes: regulation of complement activation, lectin pathway (1); regulation of natural killer cell mediated immunity (26); regulation of complement activation, alternative pathway (1); positive regulation of innate immune response (171); negative regulation of innate immune response (46); regulation of respiratory burst involved in inflammatory response (2); regulation of response to type II interferon (7); regulation of type I interferon-mediated signaling pathway (24); regulation of pattern recognition receptor signaling pathway (131); regulation of antifungal innate immune response (3)
Aspect: biological process
Evidence codes: IBA biological aspect of ancestor; IEA electronic annotation; ISS sequence or structural similarity

Genes annotated directly (4):
- CD300A (CD300a molecule): involved in, IBA
- NFE2L2 (NFE2 like bZIP transcription factor 2): involved in, IEA; ISS
- PTPN22 (protein tyrosine phosphatase non-receptor type 22): involved in, IBA
- SAMHD1 (SAM and HD domain containing deoxynucleoside triphosphate triphosphohydrolase 1): involved in, ISS; IBA

Genes annotated directly: involved in, IEA (10):
- DHX58 (DExH-box helicase 58)
- APOE (apolipoprotein E)
- TKFC (triokinase and FMN cyclase)
- NLRC3 (NLR family CARD domain containing 3)
- N4BP1 (NEDD4 binding protein 1)
- IFI35 (interferon induced protein 35)
- IRAK3 (interleukin 1 receptor associated kinase 3)
- NMI (N-myc and STAT interactor)
- LGALS9 (galectin 9)
- APPL2 (adaptor protein, phosphotyrosine interacting with PH domain and leucine zipper 2)

Further genes annotated to more specific terms (262):
A0AAA9SGW7, AARS2, ABHD17A, ABHD8, ACOD1, ADCY7, AKIRIN2, AKT1, ALPK1, ANKRD17, AP1G1, ARRB2, AURKB, BPIFB1, BRCC3, BTK, C1QBP, CACTIN, CALHM6, CASP6, CASR, CCDC134, CD14, CD226, CD274,
CD36, CDC37, CEP63, CGAS, CHADL, CLEC7A, CLNK, CNOT7, CPT1A, CPTP, CSNK1A1, CYBA, DCST1, DDX41, DRD2, DTX4, ECSIT, EGFR, EIF2AK2, ENPP3, ERBIN, EREG, F2RL1, FADD, FAM120A,
FAM3A, FBXL2, FCRL3, GPATCH3, GPR108, GPS2, GRAMD4, GRB2, GRN, HAVCR2, HERC5, HEXIM1, HMGB1, HMGB2, HSP90AA1, HSP90B1, IFI16, IFIH1, IKBKE, IL12B, IL21, INAVA, IRAK1, IRAK4, IRF1,
IRF3, IRF5, IRF7, ISG15, KAT2A, KCNK13, KLRB1, KLRC1, KLRD1, KLRK1, LACC1, LAMP1, LATS1, LATS2, LBP, LEP, LGR4, LOC100848575, LOC101905403, LOC513869, LRRC14, LY96, LYAR, LYN, LYPLAL1,
MAPKAPK2, MAPKAPK3, MARCHF5, MARK4, MATR3, MAVS, MBL2, METTL3, MFHAS1, MMP12, MUL1, MYD88, MYO1F, NAGK, NECTIN2, NECTIN4, NEK7, NFKBIL1, NFKBIZ, NKG2C, NLRC4, NLRC5, NLRP1, NLRP3, NLRX1,
NOD1, NOD2, NOP53, NPLOC4, NR1H3, NR1H4, OGT, OR6A2, OTOP1, OTUD4, OTULIN, PARP1, PARP14, PARP9, PDPK1, PELI2, PIK3R6, PIKFYVE, PIM1, PLCG2, PLD3, PLD4, PLSCR2, POLR3C, POLR3D,
POLR3F, PPP2CA, PPT1, PQBP1, PRKCE, PRKD1, PRMT5, PTPN2, PTPRS, PUM1, PUM2, PYCARD, RAB11FIP2, RAB7B, RASGRP1, RASGRP4, RBM14, RBM47, RELA, RIPK2, RNF125, RNF135, RNF144A, RNF220, RNF34,
RNF39, RSAD2, RTN4, S100A14, SARM1, SEC14L1, SERPINB9, SERPING1, SFN, SFPQ, SIN3A, SLC15A3, SLC15A4, SLC19A1, SLC46A2, SMPDL3A, SPSB3, SRC, STAT2, STING1, SYK, TARBP2, TASL, TAX1BP1, TBK1,
TGFB1, TICAM1, TICAM2, TIFA, TIFAB, TIGIT, TIRAP, TLR10, TLR2, TLR3, TLR4, TLR5, TLR6, TLR7, TLR8, TLR9, TNFAIP3, TNIP2, TRAF3IP3, TRAF6, TRAFD1, TREM2, TREX1, TRIM10, TRIM11,
TRIM15, TRIM21, TRIM3, TRIM32, TRIM41, TRIM56, TRIM6, TRIM62, TRIM65, TRIM69, TSPAN6, TXK, TYRO3, TYROBP, UFD1, UNC93B1, USP15, USP38, USP50, VSIG4, WDFY1, WNT5A, XRCC5, XRCC6, YTHDF2,
YWHAZ, ZBP1, ZC3HAV1, ZCCHC3, ZDHHC1, ZDHHC12, ZDHHC18, ZDHHC4, ZDHHC5, ZDHHC9, ZNFX1, ZNRF1
